Disease: pheochromocytoma
Species: Xenopus laevis
Database: Alliance of Genome Resources disease annotations
Description: An endocrine organ benign neoplasm that arises within the adrenal medulla, releasing epinephrines and norepinephrines hormones that cause either episodic or persistent high blood pressure.
Identifier: DOID:0050771
Synonyms: phaeochromocytoma; pheochromocytomas
Parent terms: is a endocrine organ benign neoplasm
Child terms with annotated genes: paraganglioma (16)
Evidence codes: IEA electronic annotation

Associated genes (11):
- chga.L (chromogranin A L homeolog): marker via orthology, IEA based on CHGA (Hsa)
- chga.S (chromogranin A S homeolog): marker via orthology, IEA based on CHGA (Hsa)
- hsd17b10.L (hydroxysteroid (17-beta) dehydrogenase 10 L homeolog): implicated via orthology, IEA based on HSD17B10 (Hsa)
- hsd17b10.S (hydroxysteroid (17-beta) dehydrogenase 10 S homeolog): implicated via orthology, IEA based on HSD17B10 (Hsa)
- l1cam.S (L1 cell adhesion molecule S homeolog): marker via orthology, IEA based on L1CAM (Hsa)
- ret.L (ret proto-oncogene L homeolog): implicated via orthology, IEA based on RET (Hsa)
- ret.S (ret proto-oncogene S homeolog): implicated via orthology, IEA based on RET (Hsa)
- sdhb.L (succinate dehydrogenase complex subunit B, iron sulfur (Ip) L homeolog): implicated via orthology, IEA based on SDHB (Hsa)
- sdhb.S (succinate dehydrogenase complex subunit B, iron sulfur (Ip) S homeolog): implicated via orthology, IEA based on SDHB (Hsa)
- vhl.L (von Hippel-Lindau tumor suppressor L homeolog): implicated via orthology, IEA based on VHL (Hsa)
- vhl.S (von Hippel-Lindau tumor suppressor S homeolog): implicated via orthology, IEA based on VHL (Hsa)

Further genes annotated to more specific terms (14):
- sdhc.L (succinate dehydrogenase complex subunit C L homeolog)
- sdhaf2.L (succinate dehydrogenase complex assembly factor 2 L homeolog)
- dlst.L (dihydrolipoamide S-succinyltransferase (E2 component of 2-oxo-glutarate complex) L homeolog)
- sdha.S (succinate dehydrogenase complex subunit A, flavoprotein (Fp) S homeolog)
- sdhd.S (succinate dehydrogenase complex subunit D, integral membrane protein S homeolog)
- sdhd.L (succinate dehydrogenase complex subunit D, integral membrane protein L homeolog)
- dlst.S (dihydrolipoamide S-succinyltransferase (E2 component of 2-oxo-glutarate complex) S homeolog)
- sdhaf2.S (succinate dehydrogenase complex assembly factor 2 S homeolog)
- vegfa.S (vascular endothelial growth factor A S homeolog)
- vegfa.L (vascular endothelial growth factor A L homeolog)
- slc25a11.L (solute carrier family 25 member 11 L homeolog)
- slc25a11.S (solute carrier family 25 member 11 S homeolog)
- sdha.L (succinate dehydrogenase complex subunit A, flavoprotein (Fp) L homeolog)
- sdhc.S (succinate dehydrogenase complex subunit C S homeolog)
